negative regulation of signaling receptor activity
Mus musculus, Gene Ontology annotations

Any process that stops, prevents or reduces the frequency, rate or extent of a signaling receptor activity.

Identifier: GO:2000272
Synonyms: negative regulation of signalling receptor activity
Parent terms: is a regulation of signaling receptor activity; is a negative regulation of molecular function
Child terms with annotated genes: negative regulation of epidermal growth factor-activated receptor activity (9); cross-receptor inhibition within G protein-coupled receptor heterodimer (1); negative regulation of corticotropin-releasing hormone receptor activity (1); negative regulation of NMDA glutamate receptor activity (2)
Aspect: biological process
Evidence codes: IMP mutant phenotype; ISO sequence orthology

Genes annotated directly (1):
- Ptprj (protein tyrosine phosphatase receptor type J): involved in, IMP PMID:12771128

Genes annotated directly: involved in, ISO (4):
- Clec12b (C-type lectin domain family 12, member B)
- Pten (phosphatase and tensin homolog)
- Cnrip1 (cannabinoid receptor interacting protein 1)
- Ppargc1a (peroxisome proliferative activated receptor, gamma, coactivator 1 alpha)

Further genes annotated to more specific terms (13):
Chmp6, Park7, Tsg101, Socs4, Errfi1, Ramp3, Rgs9, Zgpat, Vps25, Zfyve28, Crhbp, Gprc5a, Socs5
